Gene list: melanoblast
Species: Danio rerio
Database: FishEnrichr library Phenotype GeneRIF
Set type: genes linked to the term through PubMed papers that mention both

Genes (9):
- pax3a (paired box 3a)
- hdac1 (histone deacetylase 1)
- oca2 (oculocutaneous albinism II)
- mitfa (melanocyte inducing transcription factor a)
- mtrex (Mtr4 exosome RNA helicase)
- kita (KIT proto-oncogene, receptor tyrosine kinase a)
- gfpt1 (glutamine--fructose-6-phosphate transaminase 1)
- trpm7 (transient receptor potential cation channel, subfamily M, member 7)
- foxd3 (forkhead box D3)
